ZNF45 (zinc finger protein 45)
Homo sapiens, ChEA3 tissue library, all tissues

Content: genes co-expressed with the factor in samples of this tissue

Co-expressed genes (300):
DDX3Y, RP11-315D13.1, CDK2AP2P2, AC096921.2, SYT6, RP11-720N19.1, CD83, ANAPC4, KLHL15, ATP7A, OTULIN, OTUD1, RRN3, NDC1, IRS4, RP11-744K17.8, KRT18P5, NUP58, SEPTIN14P19, RPL23AP20, RAD17, YIPF1, BCKDHB, ZNF711, WAPL,
RP3-395C13.1, TICRR, AC017035.2, N4BP2L1, RP6-24A23.6, PUDP, RGPD2, GDI2, DAP3P1, ABCF2, HTR6, RP1-232L22__B.1, SRSF10, ADGRF3, ERCC6L, EXO1, RPL31P52, OTUD4, NUP50, ZNF551, ZNF507, RP11-366M4.15, REST, HNRNPC, CCT2,
KNTC1, EIF3M, SDHCP4, IL3RA, GZF1, MORC1, EDN1, AC007256.5, PLSCR4, RFWD3, SREK1, HNRNPA1P71, DHX40, SHISA3, DHX9, CAPZA2, SAMD13, ESRRAP2, CAND1, RPL7P24, AP5M1, SMC4, DNAJA1P3, PSMA8, LRRC70,
IGBP1P3, RP11-407P18.1, ENTR1, RFC3, HEATR1, ABCE1, ST8SIA4, TOP3A, MCM3, ACTL6A, LBR, ZNF207, ASPM, IBTK, SMG7, MTCP1, CSE1L, XXBAC-B444P24.10, MCFD2, YEATS4, CDCA7L, MMS22L, G3BP1, ATAD5, CNOT1,
SUV39H2, NUDCD1, TMX3, SMARCAD1, XRCC5, EIF2A, ZNF560, MDN1, RP11-472F14.4, KHDC3L, MTRR, FCGR1CP, ADAM21P1, ZNF354A, NUP205, RP11-347H15.3, BNIP3P26, SCML2, TUBB8P8, PIGO, KPNA6, NUP155, SELENOV, RIF1, ZNF146,
RMI1, PRKDC, CAAP1, RPL21P50, B3GALNT1P1, USP46, DDX3X, PCNX4, MTMR2, SUPT16H, TAS2R20, ESPL1, DDX21, SMC2, NONO, TMPO, WDR3, UBA2, CPLANE1, PHIP, AC078899.3, TSR1, IL17F, SPEN, EP300,
BCLAF1, HBS1L, KIF11, RBM23, TECTB, NCAPG, CGGBP1, KAT6A, RPE, MKI67, URB2, N4BP2, POM121L4P, KIF23, XRCC6, C1GALT1P1, NOL11, TTF2, RBM15, ZNF501, MSH2, EPC2, AP004289.1, SRGAP2, CCDC117,
HSPD1, RP11-106J23.1, KIF14, GINS1, CRNKL1, BIRC2, HACE1, ZNF655, POLA1, CKAP2L, MATR3, ZNF429, CLLU1-AS1, KDM4C, RLIM, RP11-211N8.6, PMAIP1, MMGT1, MBIP, LRRC40, SMC1A, RP11-214K3.25, C18orf54, DUSP6, SOCS2,
CALHM3, SF3B3, PLK4, LIN54, ARHGAP11B, DDX31, SCAF11, ZNF350, ST13P5, TRA2B, ZFR, ZDHHC20P1, ZZEF1, DTYMK, BRCA1, TIGD6, HNRNPR, BMS1, UTP20, ERI1, MTCYBP14, ZSCAN1, TAF5, BARD1, RANBP2,
HIF1AN, EZH2, KLHL7, ANAPC1, RP11-500M8.7, SALL1, ETV7, RPL7P39, WDHD1, MAN2A1, FUT9, TASOR2, GGNBP1, ZNF224, PDPN, XPO4, IL22, TNKS, KDM5A, DCP2, FASTKD5, PRPF40A, RBM12B, CEP350, RFX7,
FBXO3, TTK, RAB3GAP2, DUX4L18, CTD-2554C21.2, PAXBP1, LNPEP, CNOT2, FBXO5, RP11-123C21.2, CNOT6, PPP6R3, C5orf22, RP11-1036E20.7, BZW1, ZBTB21, ZNF17, ANKRD30BL, MYL12BP3, NCBP2, RPL23AP89, ZNF649, VN1R87P, NEIL3, POLR3C,
NUP153, NEMP1, WDR62, ILF2, PARP1, PTBP2, TMEM245, RBM17P3, PPIL1, ZNF543, AP000349.1, AP000349.2, DDHD1, USP36, NAA15, C2CD2, TEX9, FAM151B, ACTG1P23, CFAP96, TASOR, MED6, NAP1L4P1, NDUFS3, CHEK1
